superoxide dismutase copper chaperone complex
Sus scrofa, Gene Ontology annotations

A protein complex which is capable of superoxide dismutase copper chaperone activity.

Identifier: GO:1902694
Parent terms: is a metallochaperone complex
Aspect: cellular component
Evidence codes: IEA electronic annotation

Genes annotated directly (2):
- CCS (copper chaperone for superoxide dismutase): part of, IEA
- SOD1 (superoxide dismutase 1): part of, IEA
